hsa-miR-652-3p
Homo sapiens, DIANA-TarBase v9

Targets supported by CLASH (1):
- H1-4 (H1.4 linker histone, cluster member)

Targets supported by CLASH, HITS-CLIP (1):
- H3C15 (H3 clustered histone 15)

Targets supported by Chimeric fragments (1):
- TPT1 (tumor protein, translationally-controlled 1)

Targets supported by Chimeric fragments, HITS-CLIP, PAR-CLIP (1):
H3C10

Targets supported by Chimeric fragments, PAR-CLIP (1):
ELAVL1

Targets supported by HITS-CLIP (974):
CHMP2B, ZNF142, TXN2, SEH1L, FKBP14, LSM11, ARF1, ZC3H12C, NIPAL3, SFSWAP, SETX, WDPCP, MLLT6, VSIR, SMARCD2, FOXRED1, RBX1, FOXO3, H3C6, EXOC8, TBC1D4, TANC2, H3C4, ATP2A3, TIMP3,
CDYL2, MTAP, NRBP1, EOMES, GLS, SYNPO2L, TEX2, TMEM98, PSEN2, FUT8, COX20, EFEMP1, CTSO, PTPRR, ENSG00000267228, MEGF11, AMFR, GGCX, FUBP1, SERBP1, ZMYM1, NPEPPS, DOP1A, PRPF31, KCTD3,
ATAD3B, MTF1, NSA2, SIK3, SIMC1, ENSG00000260729, RELCH, TNKS2, ZNF343, ENSG00000282034, PICALM, ENSG00000258465, RALY, MYO18A, DIP2C, COPS6, PRICKLE1, YME1L1, ENSG00000260272, ENSG00000280893, LHX6, ENSG00000289027, NME2, PNRC1, ABCC9,
PPP3CC, POP7, KLHL12, SETD1A, PLEKHM3, GPD2, RPS18, CTNNA2, ENSG00000285991, ACTN2, RALGPS2, NT5DC2, NFYC, SLC35B3, EXTL3, SPRED1, HACD3, SYN2, KAT2A, NECTIN3, LARP4B, ASCC2, KIDINS220, TIPARP, UNC13B,
PLXNA4, ACAP2, VEZF1, KIF1A, CEP70, GRHL1, ERGIC3, SLC30A8, USP9Y, RTN4RL1, NFASC, JAGN1, RBM41, MCM3AP, ARFGEF3, TMPRSS5, MAGED1, NTHL1, HOOK3, SLC25A39, RHBDL3, PTDSS1, LRP1B, GZF1, PDS5B,
SELENBP1, TIMP1, BAZ1B, ING3, MATCAP1, REV1, PTEN, TTYH2, RRM1, MPDZ, UBR1, GNG2, MTOR, RIC8B, UBR5, C5, HEXD, ITM2C, GRM1, PFKL, PSMA7, NNT, BLTP1, TNS1, COG4,
NLGN4Y, PRODH, RPS6KA2, PLOD1, WWC2, GOLT1B, SMDT1, NBN, ADAMTS4, ZNF280D, SALL3, NCOR1, NLGN1, SENP3-EIF4A1, P3H4, YPEL1, DYNC1LI1, HIKESHI, CHD6, SRP72, SOX11, ZFAND5, CPSF7, ARMCX6, B4GALNT1,
GUF1, DOCK9, FRMD6, CEP192, DLGAP2, SLC6A6, SRD5A3, AP1S1, SREBF1, MATCAP2, POLE, LSM14B, SLC30A4, SLC25A36, PPP1R12C, RBM6, GPT2, PIK3R1, RAB3D, RAB3A, SHPK, TM2D2, ENSG00000285253, CAMKV, MAP4K5,
HSP90B1, SMARCAL1, CAMK1D, C1orf198, TASOR2, OLFM1, ALDOA, NIPAL2, STAT5B, RRAGD, PLD1, LDB3, NME4, PLCL1, LRRN1, HIP1, ST8SIA3, ANKRD50, LMO3, AP5B1, ECSIT, NME7, CDC50B, MED14, PTP4A2,
STX1B, NUP205, FAT4, CTBP1, GARS1, ATP9B, LAMB1, KLHL32, MID2, CORO7-PAM16, PDLIM7, NEFL, ADGRF5, DDHD1, ENSG00000288695, ENSG00000291240, WAC, RAP1GAP, PREPL, APAF1, ACAA2, KIF5C, RELN, TSKU, TTN,
MCM4, PSD, BCAN, MARCHF6, RBMS1, NYNRIN, C3orf70, TUBGCP2, TOM1, ATP2B4, TIAL1, CHD2, NUP214, PFN1, ZMYM2, MAGI2, AKT2, H4C3, ARL14EP, BCL6, SLC35B1, CNNM3, SMARCC2, TSPAN19, ZCCHC4,
EPHB1, TSC2, TMEM181, SGSM2, ABCD3, SAR1B, RAPGEF4, RPAP1, PSD3, BICD2, SRGAP3, CSRP3, DHRS7B, STXBP5, SLC25A10, MON2, FMOD, DAGLA, ARF4, DCLK1, PLBD2, LDHA, RPL35, MSH2, CCP110,
MEF2A, OXCT1, SERPINH1, SCN8A, LHFPL2, CIP2A, FZD9, XYLT2, ANTXR1, SLC25A42, TPI1, FRZB, ZBTB10, ARHGAP26, TBC1D2B, USP49, PRR36, CSGALNACT2, CDKL5, ENSG00000284057, KCNK10, BTBD3, NPTN, FBXL19, MMP16,
SLC25A13, MAEA, TRIO, SLC9A7, GALNT16, ST6GALNAC3, MUC1, PTPRZ1, AMBRA1, CTDSPL, NTN4, MDH2, BRD1, CSNK1G3, MAGEE1, CCNT1, NLN, CDC14B, MYCBP2, ENSG00000266086, NUDT4B, ENSG00000262526, NELL2, BARX2, BNIP3,
RHPN2, PPEF1, HNRNPUL2-BSCL2, XPO6, MTMR3, NFYB, SLC38A12, ENSG00000285238, DMXL2, HTR2A, UTY, PPP2R5C, LPCAT1, ANKRD26, TENM4, ENSG00000273088, TFAP2A, ZNF668, ZDHHC17, SLC43A2, ACVR2A, EIF2A, NLGN4X, ENSG00000284776, STIL,
PLEK2, VAMP2, NAA25, ANKH, PPFIA2, BSN, FBXO33, SEMA3F, COPA, CHM, FRMD4A, AUTS2, RNF2, ITGB8, NOVA2, ZNF264, HECTD2, SLC15A3, GPR137C, ABAT, CCDC112, ATF6, RGS12, FAM131A, ORC5,
TMEM132A, EIF2B1, CSTF2T, ZNF652, VPS13C, EID1, JPT1, MDFIC, PLS3, JOSD1, TMTC3, SSTR1, CORO7, EXOC5, PRRT2, C2CD4C, PI15, HP1BP3, ZNF407, C15orf61, SLC25A1, POSTN, LARS2, CREM, KCNAB2,
CPSF2, SFXN4, SND1, GSTM4, VIRMA, DDX56, ASB7, CNTNAP2, ARIH1, GTF2H1, DDB1, KCTD12, DCHS1, NADSYN1, DLD, TUT4, ZNF770, RCOR3, RNF167, CCT7, SLC38A10, RTN2, PPP2CB, GSS, RAB31,
ZBTB44, MEF2C, ATG3, SNX29, CYP51A1, KCNJ2, PCNX1, ATP6V0C, PSMB7, DOCK11, EFNA1, CAPZB, GABBR1, ITPR2, PEX19, GATA3, FOXQ1, ARHGEF37, DYRK1A, TENT4A, SPTBN1, C9orf72, ZBTB18, ENSG00000250264, HEXA,
KDM4B, KIF5A, SOX18, TNS3, RPSA, LOX, RALGDS, CKAP5, SAMTOR, RBM42, R3HDM1, FAM91A1, PTPN4, COL4A1, DZIP1, SRPX, FBH1, IPO5, CRYL1, FASTKD5, NECAB1, AC025283.2, NSMF, STK35, DUSP4,
TUBB2A, PPP2R3A, USP32, CAT, IRF2, DST, SLC12A7, KCNA3, CENPI, SEMA6D, UNC80, MACF1, ABCG4, DOCK3, KLF3, KCTD16, PCSK2, FLT1, FEN1, CEBPB, MRC2, ZNF514, ZNF280B, CKB, YWHAQ,
CSPG4, REEP1, SVIL, TLE4, RIMS2, LPCAT2, SMPD3, SATB1, HERC2, RBM19, HES1, STOML1, SYNGAP1, SEL1L3, MDH1, ATP6V1F, C22orf39, TRIM33, MCU, KIF3A, CNTN2, TGFBR2, CDH2, ZDBF2, MTHFD1L,
DCTN5, NADK2, THSD7B, DCTD, SCNM1, SMARCB1, RASGRF1, GPN3, PMF1, SF3B5, PLAAT2, DENND4B, CFL2, MIEF2, ABCG1, NIBAN2, SMC5, FAM220A, MITF, ARL4C, RXRA, DNAJC5, MAPRE3, XPO5, TMCC2,
PTAFR, XNDC1N-ZNF705EP-ALG1L9P, NFAT5, RABL3, MAN2B1, ACE, PLEKHA5, ROBO2, WDR83, DENND5B, LRFN3, ITGAV, NIN, GRM3, EPHA4, PPM1A, KLHL24, IGF2BP3, RASD1, RANGAP1, ELL2, TMEM248, MED12L, MRPL15, ZMYND11,
WDR7, FOXF2, CYP4V2, CELSR2, ATP6V1H, TTC14, DISP2, MATK, DTD1, RBMS3, MAP1A, PDLIM1, SMCR8, SLC46A3, ENSG00000269590, UQCRFS1, PHC2, NCAPD2, SORBS2, HADHA, RNF138, CEMIP2, MBOAT2, ZNF532, KPNB1,
BTRC, LAMA3, ZBTB14, PIP5K1C, ACSF3, POGK, PTPRM, ENSG00000288674, SIRAL2, WDR59, LAMTOR4, TRAPPC3, FBXL4, GPCPD1, UBL7, KLHL23, CACNA1H, ENSG00000285218, WBP2, HS3ST4, SASH1, SSX2IP, LRP4, TAB3, CD36,
YAF2, AGPAT5, AJAP1, MTA3, RANBP6, ZNF860, PDSS1, ENSG00000262660, HARS2, KIAA1549, ABCB7, MAPK8, ENSG00000285130, ITM2A, BTBD8, SHROOM2, GABPB1, MEIS1, BICD1, POU2F1, KIAA1217, H3C3, HDAC5, DHX40, TIE1,
ZNF292, PCYOX1, ENSG00000256566, GSPT1, CLCA4, PCMT1, ACO1, CDC27, EIF4EBP2, PRKRA, TMEM229B, TMEM65, ZFHX4, FOXM1, NCAM2, AFDN, IRF1, TMX4, PBDC1, DDR1, LPIN2, LSAMP, CGRRF1, LONRF2, EPHA5,
ITM2B, GFPT2, TNRC6C, SV2B, PTPDC1, PRP4K, PRRG1, GRK5, MYO1B, CNTNAP1, MFSD2A, ENSG00000284989, RNF7, BRD4, ADD3, CST4, USP24, ZNF12, MICAL2, GTF3C6, NAA30, MAPK8IP1, ENSG00000267699, COX15, UBE2QL1,
PMPCB, AP2M1, P3H1, CILK1, KLF8, NPLOC4, PNMA2, GRIA3, HCFC2, NF1, DUSP10, NCKAP5, SMIM14, STC1, CDK16, TSPAN4, RPL41, H3C13, QTRT1, VLDLR, ZNF32, ALDH18A1, ECI2, LRP11, PLEKHM2,
ACVR1B, HYOU1, KIAA0232, BAMBI, AKT1, THAP12, FOCAD, RNF146, SLC2A1, TSPYL5, ENSG00000288721, FN1, XNDC1N, KMT5B, SETD2, CLVS2, PKIA, SP2, SCN3A, PLPPR4, GALNT17, MLC1, DYNC2H1, CNOT4, ENAH,
CCDC184, TENM1, HS6ST2, PMF1-BGLAP, ABCB9, RYR2, ENSG00000285839, ATP6V0B, TNFRSF21, MED17, MTFMT, ELL, RNF217, CHRM1, CHST11, KCNN3, SCN2A, PALS2, RNF139, MED11, MAD2L1BP, FBXW11, YAP1, WDFY3, MRPS16,
NCAM1, PEX3, TBC1D1, EML5, ST8SIA2, RINT1, GABRB3, KCTD13, CDON, PEG10, PRKCA, SCN3B, CHDH, PTPN3, FTL, GSE1, UBE2V2, KCNV1, HTRA1, SHMT2, GPAA1, LOC128071547, NUDT4, HS2ST1, SNAI2,
HAPLN4, ULK1, ALCAM, SLC33A1, BCAM, SLC24A4, STRN, TMEM165, PARK7, MT2A, SPAG1, ATM, AHSG, SLC38A1, BRINP1, GPR107, SNX21, CELSR1, COQ8A, TMX1, ENSG00000290316, MKRN2, CERS6, SPTBN2, PTPN12,
TERF1, SEC61A1, NEO1, NHLRC1, RSPRY1, RNF13, ANKFY1, PUS7, ENSG00000289685, ENSG00000269242, SMPDL3B, YEATS2, NBEA, PARP12, SLC9A6, HIVEP2, CLTA, ATOSB, RBCK1, SLC45A3, TLN2, ENSA, ENSG00000290230, ATP6V0D1, ATP8A2,
NARF, SS18, JAZF1, PGAM5, TP53, RPLP0, ENSG00000263620, TXNRD1, CNNM1, TXNRD3, BMP4, DOHH, PSMB1, RTL5, NR1H2, ZDHHC2, STK38L, RIOK3, CST1, GP2, PREX1, GCLM, PHF21A, CADM3, SLC29A1,
FAT3, PTPRC, APPBP2, MYO5B, PALMD, TLCD4, LIMK2, ARSJ, LTN1, PIGU, PCDH18, KHDRBS2, DECR2, RAPGEF5, CYFIP1, KIN, ATP6V1D, CYFIP2, ADGRL2, NRP1, KIF2A, AFAP1L2, CMTM4, GRIA2, NSUN3,
GABRB1, SPNS1, MIEN1, MRPL27, CAPN2, STX6, SMIM10L3, RPS6KB1, PLEKHA6, ADPGK, FZD6, CAMTA1, ELAPOR1, TTC7B, PPM1K, NSD1, CISD1, FLOT1, KCNJ9, PGBD5, ESRP2, FZD2, PDXK, IQGAP3, AACS,
HERC1, ENSG00000285708, ANKRD12, DTNA, GRIN1, FBXO21, PPM1E, HEATR5B, CARM1, ENSG00000285558, SF3A1, SLC7A4, IFT172, MED27, GAS1, MTHFD1, GALNT15, SLC4A4, NHERF2, APBB1, KBTBD11, KIF1B, SLC12A5, PDIA4

Targets supported by HITS-CLIP, PAR-CLIP (424):
PCBP1, CDC42BPA, G3BP1, QPCTL, MTA2, USP10, RPS23, TOMM20, PLEKHA1, ENO1, LEO1, HDAC4, JMJD6, BRF2, DUSP7, RNF145, HECTD4, ARF6, AGAP3, CTDNEP1, ATR, USP47, ABCA2, PPP2CA, SETD1B,
GLUD1, ZMYND8, RNF122, PHLDB1, RCOR1, LATS1, KMT2B, ZEB2, ZNF281, HBEGF, PRKCE, SRM, ID3, AHCY, TBC1D9B, INO80, PRNP, PKD2, TNPO2, DDX5, KLHL9, NCS1, PPP1R12A, TTC3, TET2,
SMG7, HECTD1, PLXND1, PHF3, CIC, NONO, PRKDC, FKBP1A, FASN, BYSL, GNB2, AARS1, TNRC6B, H3C8, UBE2A, ZFP36L2, YWHAG, FAM120A, IQGAP1, FERRY3, EIF4A1, CCNB1, PPP2R1A, DNAJB12, MAP7D1,
EML4, TLCD3A, EPAS1, FOXP1, CCND2, GTF3C1, FBXO11, YWHAZ, PDCD4, NPC1, PUM2, NR1D1, ARID1A, BMP2K, TSPYL1, TOB2, ITPR3, GBF1, GALNT1, MBTPS1, DHCR24, SRSF1, DHX30, JADE2, CCNJ,
PSMD1, SLC35F5, LRP10, NOTCH2, TRPM7, ANKRD52, MBNL1, RPL4, EIF5, ACOT7, FLNB, FAT1, DDX3X, SPEN, PTPN14, EI24, SLC12A2, ALS2, KDM1A, NACC2, CHD8, NFE2L1, DYNC1H1, HIPK2, SLC16A3,
PLXNB3, ZNF468, TCF7L2, WNK1, SLC44A1, ACTG1, MAPK1, RPS6KA3, GNG5, VTA1, TASOR, DDIT4, JAG2, MROH1, NIPBL, E2F3, ZBED4, PIEZO1, BPNT2, DPM2, H3C7, LRP5, PABPC4, HM13, ZFAND3,
CD81, CENPB, EEF1A2, TENT4B, MCM2, PHLPP2, ADIPOR1, PLEC, RLF, CNTROB, BUB3, SEC16A, PCDH1, PIP5K1A, PDS5A, DSP, ABCA3, ADCY3, METTL26, TSG101, KMT2D, OPA1, PI4KA, SP4, CHUK,
CLUH, SNTB1, PCGF5, EIF4A2, TMEM245, DDOST, BAHD1, TXNDC12, CNOT11, LCMT2, CPEB2, EPHB2, SEC23IP, ARPP19, ACO2, RNPEPL1, CNOT6, PANK3, GATAD2B, AMMECR1L, EIF4G2, HNRNPDL, GTF2A1, TRPS1, ADGRL1,
AP3M1, OGDH, MPST, DSG2, FAM168B, ATP13A1, CBX6, IPO9, KCNN1, BCL9L, VARS1, CBL, MAPK8IP3, CHST15, GLG1, SF3A3, H3-3B, GATAD2A, MSI2, VEGFA, ATF2, NME1-NME2, MTMR14, NF2, PSMA5,
PRDM2, MTSS1, CAD, SLC32A1, PRPF6, SMAD4, ASH1L, CSMD1, FOSL2, KDM2B, SON, SYNE2, ACVR2B, SMAD3, PCNX3, TAOK1, EXOC4, PUS7L, UBXN4, NRAS, MVP, MED23, DOT1L, KAT6A, RSF1,
STAMBP, LGR4, CLTC, TRRAP, TAP2, PRPF8, IER3IP1, CHD4, ZC3H4, CTCF, BSG, NCOR2, SETD5, ERC1, RPS5, DAG1, ASNS, PUF60, TRIM25, EPC2, SMG1, ARHGAP18, HNRNPAB, VAT1, OGT,
MEN1, CAND1, BRD2, BIRC6, ZNF362, NAA60, DNAJC13, DLG3, TSPYL4, CALM2, LATS2, VPS35L, KAT6B, JUP, MAML1, TXN, WASF1, ZNF703, GRB10, EPHA2, FTH1, CUL1, RAN, ANAPC7, TXNIP,
UBE3C, PXN, MINK1, VKORC1L1, RBM12B, RAD21, PTPRF, PRKCSH, RNF10, GOLGA7, ZNF687, DPYSL2, SRSF11, TP53INP1, FRS2, PIGT, QSER1, EIF3H, PCYT1A, PKP4, HSPA8, ATP2A2, NCKAP1, SRCAP, CSE1L,
HK1, SESN3, CNOT1, NCK2, ATP2B1, BAZ1A, SEC24C, DIAPH1, CD164, NECAP1, SCN5A, BCL2L1, ATP5F1B, KDELR1, MAP2K1, NSD3, DCAF15, ANKRD11, KDM6B, ZNF462, NASP, PPP1CC, MT-ND5, SOCS6, FLNC,
PSKH1, EMC7, PLAGL2, ZFYVE26, DENND6A, MDM2, ARMC6, TRAM1, MAVS, EEF2, RBM17, VTI1B, HSPG2, EDC4, TRAK2, ADCY6, QKI, ABL1, LRRC41, GANAB, ZNF148, RPS3, HDLBP, YWHAH, CHD5,
LPIN1, HIPK3, ABTB3, MT-CO2, UBR4, PHF6, SLC25A37, SLC25A40, CCN2, H3-5, ZFP36, NR3C1, ZBTB20, MYO5A, CAPRIN1, DIP2A, RB1CC1, ATN1, GARRE1, SLC7A1, TINAGL1, NISCH, ZBTB21, ZBED6, PRKACB,
VGLL4, CLPB, SF3B4, BRPF3, KDM2A, ABHD4, HUWE1, SERF2, FKBP4, SNX30, MAZ, ZKSCAN1, PDE8B, HADHB, GSR, SOX4, HIRA, BMPR1A, PHC3, DIP2B, NPAT, LOC112694756, TOMM70, SUPT6H

Targets supported by HITS-CLIP, PAR-CLIP, qCLASH (8):
- SRRM1 (serine and arginine repetitive matrix 1)
- ACTN4 (actinin alpha 4)
- KLF10 (KLF transcription factor 10)
- H3C1 (H3 clustered histone 1)
- ENSG00000282988
- H3C11 (H3 clustered histone 11)
- EFR3A (EFR3 homolog A)
- MT-ND1 (mitochondrially encoded NADH dehydrogenase 1)

Targets supported by HITS-CLIP, qCLASH (2):
- H3C2 (H3 clustered histone 2)
- RPLP1 (ribosomal protein lateral stalk subunit P1)

Targets supported by PAR-CLIP (1668):
AAK1 AAR2 AATF ABCC1 ABHD10 ABHD12 ABHD2 ABHD6 ABI1 ABL2 ABR ACACA ACLY ACSL3 ACTB ACTN1 ACTR1A ACTR2 ACTR8 ADAMTS18 ADAMTS7 ADCY7 ADGRA3 ADGRE5 ADGRF2P
ADIPOR2 ADNP ADNP2 ADO ADRM1 AFAP1 AFF1 AFF2 AFF4 AGAP1 AGAP2 AGO1 AGO3 AGPAT3 AGRN AHDC1 AHNAK AHSA1 AIP AJM1 AKAP12 AKAP13 AKIRIN1 ALDH1B1 ALDH3A2
ALDH9A1 ALG11 ALG3 ALKBH1 ALPI AMMECR1 AMOTL1 ANAPC11 ANAPC2 ANGEL2 ANKHD1-EIF4EBP3 ANKIB1 ANKRD13B ANKRD28 ANKRD40 ANKS1A ANO8 ANXA1 AP1B1 AP1G1 AP2A1 APBA3 APCDD1L APEX1 API5
APLP1 APLP2 AQP3 AQR AR ARAF ARC ARF3 ARFGAP1 ARFGEF2 ARFIP2 ARHGAP11B ARHGAP23 ARHGAP35 ARHGAP39 ARHGEF11 ARHGEF18 ARHGEF19 ARHGEF26 ARHGEF5 ARID1B ARID2 ARL6IP6 ARMC5 ARPC2
ARRDC3 ASAP2 ASB6 ATF5 ATF7IP ATG16L1 ATG5 ATG9A ATIC ATP1A1 ATP2C1 ATP5F1A ATP5MC2 ATP6AP2 ATP6V0E1 ATP7B ATXN1L ATXN2L AXIN1 AZIN1 BACH1 BAG4 BAHCC1 BAIAP2 BARX1
BAZ2A BBX BCAR1 BCDIN3D BCL11A BCL11B BCL2 BCL2L11 BCL7B BCOR BCORL1 BEX3 BICRA BIRC2 BLTP2 BLVRB BMS1 BNC2 BOP1 BPTF BRAF BRMS1 BRWD1 BRWD3 BTAF1
BTBD2 BTG1 BUB1B C11orf58 C11orf68 C19orf12 C19orf53 C1QTNF4 C2CD2L C2orf68 C6orf136 CA3 CACNA1A CACNA1C CACNB3 CADPS CALB1 CALM1 CALR CAMK2D CAMSAP2 CANX CAPG CAPN15 CASP2
CASP3 CAV1 CAV2 CAVIN1 CBFB CBX2 CBX4 CCAR2 CCDC14 CCDC149 CCDC22 CCDC6 CCDC9 CCDC93 CCER1 CCL22 CCN1 CCNC CCND1 CCND3 CCNDBP1 CCNE1 CCNE2 CCNF CCNL1
CCNT2 CCT3 CCT5 CD151 CD4 CD40 CDC20 CDC25A CDC25B CDC42 CDC42BPG CDC42EP3 CDC42EP4 CDC42SE2 CDC50A CDC73 CDCA7 CDH18 CDK1 CDK12 CDK13 CDK19 CDK2 CDK5R1 CDK5RAP1
CDK6 CDK9 CDS2 CDT1 CEBPG CELF1 CENPC CENPL CEP170B CEP68 CEPT1 CERS2 CES2 CFAP184 CFL1 CHAMP1 CHCHD10 CHD3 CHEK2 CHERP CHIC1 CHKA CHMP2A CHMP7 CHPF
CHST3 CHSY1 CHTF8 CIPC CIZ1 CKAP2 CLASRP CLCN3 CLDN12 CLDND1 CLEC2D CLIP2 CLK3 CLMN CLMP CLN3 CLOCK CLTB CLU CMAS CNKSR3 CNNM2 CNOT2 CNOT3 CNP
COASY COBL COG8 COL18A1 COL1A1 COL7A1 COL9A3 COPB2 COPS2 COPS3 COPS7A COPS7B COQ10B COQ2 COQ6 CORO1C COX11 COX14 COX5B COX7A2L CPD CPS1 CPSF1 CR2 CRAMP1
CRBN CREB3L2 CREBBP CREBZF CRKL CRLF3 CRTC3 CRYBG3 CS CSDE1 CSNK1D CSNK1E CSNK1G1 CSNK1G2 CSRNP3 CTDSP1 CTDSP2 CTNND1 CTSA CTTNBP2NL CTU1 CTU2 CUL5 CUX1 CYB561D1
CYB5B CYLD CYP26B1 CYTH1 CYTH2 DAAM1 DAP3 DAZAP2 DBR1 DCAF12 DCAF7 DCBLD2 DCK DCLRE1B DCP2 DCPS DCTN1 DCTN4 DCUN1D4 DDA1 DDX21 DDX24 DDX39A DDX42 DESI1
DESI2 DFFA DHCR7 DHX15 DHX9 DIDO1 DLL4 DMD DMPK DNAAF5 DNAJA1 DNAJB14 DNAJB2 DNM1L DNM2 DNMBP DOCK8 DOK1 DORIP1 DPF2 DRG1 DROSHA DUSP1 DUSP11 DUSP14
DUSP8 DYNC1LI2 DYNLRB1 DYRK1B E2F2 EAF1 EBNA1BP2 ECE1 EDC3 EDF1 EDRF1 EEF1AKMT4 EEF1D EEIG2 EFHD2 EFNB1 EFTUD2 EHD4 EIF1 EIF1AD EIF2S3 EIF3A EIF3B EIF3D EIF3I
EIF3K EIF3L EIF4G1 EIF5A EIF5B ELFN2 ELMO2 ELOA ELOB ELOC ELOVL3 ELOVL5 ELP5 EMC8 EMD EMSY EN2 ENC1 ENSG00000197991 ENSG00000284292 ENSG00000285304 EOLA2 EP300 EP400 EPB41L1
EPB41L4B EPC1 EPHB4 EPS15L1 EPS8L2 ERBB2 ERBIN ERF ERGIC2 ERLIN1 ERN1 ESPL1 ESYT1 ETNK2 ETV1 ETV3 ETV6 EVA1B EXD2 EXOC7 EXT2 EZH1 F11R FAM110A FAM111A
FAM168A FAM171B FAM20B FAM218A FAM222B FAM234B FANCG FARSA FASTKD4 FBN1 FBRS FBRSL1 FBXL15 FBXL16 FBXL17 FBXL18 FBXL20 FBXO22 FBXO31 FBXO41 FBXO45 FBXO46 FBXW2 FDFT1 FECH
FEM1A FEM1B FEM1C FGD6 FHIP1A FICD FITM2 FKBP9 FLI1 FLII FLNA FNBP1L FNDC3B FOXJ2 FOXK1 FOXN3 FOXRED2 FRK FRYL FSTL3 FURIN FXR2 FZD5 FZR1 G3BP2
GALK1 GALNT2 GAN GAPDH GAPVD1 GAREM1 GCAT GCC1 GCC2 GCH1 GCN1 GEM GFPT1 GGACT GIT1 GLA GLE1 GLIS2 GMPS GNA11 GNA12 GNA13 GNAI2 GNAQ GNPNAT1
GOLGA3 GPAM GPATCH11 GPATCH8 GPC1 GPI GPN2 GPR108 GPRC5B GRIN2B GRIN2D GRINA GSK3A GTF2F1 GTF3C5 GTPBP3 GTPBP4 GTSF1 H1-10 H1-2 H2AC11 H2AC21 H2AC25 H2AC6 H2AX
H2AZ2 H2BC17 H2BC3 H2BC7 H3C12 H4C1 H4C16 HAPSTR1 HBE1 HCFC1 HCFC1R1 HCLS1 HDGF HDHD5 HECTD3 HELZ HELZ2 HGS HIC1 HINT3 HIPK1 HIST1H3B HIST1H3C HLA-B HLA-C
HLTF HMCN2 HMGA1 HMGA2 HMGB1 HMGXB4 HMX3 HNF4G HNRNPA1 HNRNPK HNRNPL HNRNPLL HNRNPM HNRNPU HNRNPUL1 HOXA5 HOXA9 HOXD13 HPS5 HPS6 HS3ST1 HS3ST3B1 HS6ST1 HSD17B10 HSP90AB1
HSPA13 HSPA1B HSPA5 HYCC2 HYKK IARS2 ICAM5 IER2 IER3 IER5L IFITM3 IGF1 IGF1R IGSF3 IKZF3 IL15RA IL2RG IL6R IL6ST ILF3 IMPDH1 IMPDH2 INCENP ING2 INO80D
INO80E INSR INTS1 INTS7 IP6K1 IP6K2 IPO4 IPPK IQSEC1 IRAK1 IREB2 IRF2BP2 IRF4 IRF6 IRS1 IST1 ITGA3 ITGA5 ITGB4 ITPK1 ITPRIPL1 JMJD8 JPT2 JUND KANSL1
KARS1 KAT7 KCNC4 KCNH3 KCNK1 KCNN2 KCNN4 KCTD1 KCTD10 KCTD15 KCTD20 KCTD5 KDELR2 KDM3A KDM4C KHSRP KIAA2013 KIF13B KIF18B KIF20A KIF23 KIF26A KIF5B KIFC1 KITLG
KLF13 KLHDC10 KLHDC3 KLHL14 KLHL15 KLHL21 KLHL28 KLHL29 KLHL36 KMT2A KMT2C KMT2E KMT5A KPNA1 KPNA3 KPNA4 KPNA6 KREMEN1 KRT19 KSR2 LAMA5 LAMB2 LARP1 LARP6 LAS1L
LCOR LDB1 LDLR LENG8 LETM1 LETMD1 LGALS3BP LHX2 LIF LIN7B LINGO3 LITAF LLGL2 LMNB1 LMNB2 LMTK3 LMX1B LNPEP LNX2 LOC128125822 LONP1 LONRF1 LPGAT1 LPP LRCH1
LRIF1 LRIG3 LRP3 LRPPRC LRRC58 LRRC8A LRRC8E LSR LTA4H LTBP1 LUC7L2 MACO1 MACROD2 MADCAM1 MAF1 MAFF MAFG MAFK MAGEB2 MALSU1 MAP1S MAP2K2 MAP2K3 MAP3K11 MAP3K13
MAP3K2 MAP3K4 MAP4K4 MAP7D3 MAPDA MAPK1IP1L MAPK3 MAPK7 MAPKAPK2 MAPKBP1 MAPT MARCKS MARK2 MARK4 MAST1 MAST2 MASTL MAX MB21D2 MBD6 MBOAT7 MBTPS2 MCL1 MDN1 MED12
MED13 MED13L MED15 MED16 MED20 MED6 MED8 MEF2D MEGF10 MEGF9 MESD METTL1 MEX3D MFAP3L MFHAS1 MFN1 MFN2 MGA MGAT1 MGAT5B MIB1 MICAL3 MICALL2 MICOS10 MIDEAS
MIDN MKNK2 MKX MLEC MLX MMD MMP17 MMP24OS MMS22L MNT MOAP1 MOB3A MOCOS MOCS3 MOGS MOSMO MPRIP MPV17L2 MRFAP1 MRNIP MRPL11 MRPL22 MRPL32 MRPL49 MRPL57
MRPL9 MRPS28 MRPS34 MRPS35 MRTFB MS4A1 MSANTD2 MSH6 MSL1 MSL3 MSX1 MT-CYB MT-ND3 MTA1 MTERF3 MTFR1 MTFR1L MTMR2 MTMR4 MTNAP1 MTRNR2L1 MTSS2 MVD MYH1 MYH11
MYH7 MYH9 MYL9 MYO10 MYO6 MYO7B MYOF MYSM1 NAB2 NACC1 NAF1 NALF2 NARS2 NCAPH NCKAP5L NCOA2 NDRG1 NDRG3 NDUFA3 NDUFA8 NDUFB11 NDUFB8 NDUFB9 NDUFS3 NEDD4L
NEDD8 NEK6 NELFA NELFB NELFCD NEMP1 NENF NES NFATC3 NFIB NFIC NFKBID NFRKB NFYA NGFR NHLRC2 NHSL3 NIF3L1 NIFK NKD2 NKX6-1 NME1 NMNAT1 NOC2L NOC4L
NOL4L NOL6 NOP10 NOP58 NOTCH1 NOTCH3 NPTX1 NPTX2 NQO1 NR2C2 NR2F1 NR2F2 NR2F6 NR4A2 NR6A1 NRBF2 NRG1 NRM NSD2 NT5E NTN1 NTSR1 NUAK2 NUDC NUDT5
NUFIP2 NUMA1 NUP155 NUP188 NUP62 NUSAP1 NYAP1 OAZ1 ODC1 OLIG3 OMP ONECUT3 ORAI2 ORC1 OSBP OSBPL5 OSGIN1 OST4 OTUD4 OTUD5 OXA1L OXNAD1 P4HB PABPC1 PABPN1
PACS2 PACSIN1 PAF1 PAFAH1B2 PAK2 PAK6 PALM2AKAP2 PAN3 PARD3 PARG PARS2 PATL1 PATZ1 PAX9 PBX3 PCBP2 PCBP4 PCCB PCDH17 PCDHGA12 PCLAF PCNX4 PDCD10 PDCD6IP PDE12
PDE3A PDP1 PDZD8 PEAK1 PEF1 PER1 PEX14 PFKFB3 PFN2 PGAP4 PGBD1 PGD PHB2 PHF10 PHF12 PHKA2 PHKG2 PHLPP1 PHRF1 PIAS1 PIAS2 PIGM PIGS PIK3CD PIK3CG
PIM1 PIP4P1 PITX1 PITX2 PKD1 PKM PLCB3 PLCG1 PLD3 PLEK PLEKHA2 PLEKHO1 PLK1 PLLP PLOD3 PLPPR3 PLXNA1 PLXNB2 PML PMP22 PMS1 PNISR PNN PNPLA2 POGZ
POLD1 POLE3 POLR1A POLR1B POLR2A POLR2B POLR3G POLRMT POPDC1 POR POU4F1 PPAN-P2RY11 PPIL4 PPM1D PPME1 PPOX PPP1R13L PPP1R21 PPP1R8 PPP2R1B PPP2R2D PPP2R5D PPP3CA PPP3R1 PPP4C
PPP4R3A PPP6C PPRC1 PRAG1 PRC1 PRCC PRDM1 PRDM15 PREB PRICKLE3 PRKAA1 PRKAR2A PRKD2 PRMT2IP PRMT5 PROP1 PROSER2 PRR12 PRR14L PRRC2A PRRC2C PRSS33 PRSS35 PSAT1 PSEN1
PSENEN PSMA2 PSMB10 PSMB4 PSMB5 PSMC4 PSMD11 PSMD12 PSMD3 PSME1 PSPC1 PTAR1 PTCD1 PTGR1 PTK6 PTMS PTOV1 PTPN1 PTPN11 PTPN9 PTPRS PURB PVR PWWP2A PYGB
PYGO2 PYURF QSOX2 R3HDM4 RAB21 RAB25 RAB27A RAB5IF RABEPK RABGAP1 RABGAP1L RAC1 RACK1 RAD17 RAD50 RAD54L2 RAI1 RAI14 RALGAPA1 RAP1GAP2 RAPGEF1 RAPGEF2 RAPGEFL1 RARG RARS1
RASSF5 RAVER1 RAVER2 RBBP5 RBBP6 RBBP9 RBFOX2 RBM12 RBM14 RBM15B RBM22 RBM25 RBM27 RBM4 RBM7 RBMX RC3H1 RC3H2 RCC1 RCC2 RCE1 RCHY1 RCN2 RDH13 RECQL
RELA RETSAT REV3L RFC5 RGMA RHBDF2 RHEX RHOB RHOD RIC1 RIMBP2 RIN3 RIPK4 RMI1 RMND5A RNF111 RNF126 RNF181 RNF19A RNF208 RNF216 RNF26 RNF34 RNF38 RNF4
RNF44 RNMT RNPEP RO60 ROR1 ROR2 RORA RPA1 RPF1 RPIA RPL10 RPL22 RPL24 RPL27 RPL28 RPL31 RPL6 RPN1 RPN2 RPRD2 RPS11 RPS14 RPS16 RPS21 RPS25
RPS6 RPS6KA4 RPTOR RPUSD2 RREB1 RRM2 RRN3 RSBN1L RSL24D1 RSPO4 RTL8A RTL8C RTN3 RTN4 RTN4RL2 RUBCN RUNX1T1 RUNX3 RUVBL1 RXRB RYBP S100A10 SACK1G SACK1H SACS
SAFB2 SAMD1 SAP18 SAR1A SARAF SBK1 SBNO1 SBNO2 SCAF11 SCAMP2 SCAP SCMH1 SCRIB SCRN2 SCYL1 SDE2 SDF2L1 SDF4 SDHB SDK1 SEC14L5 SELPLG SEMA3A SEMA6B SENP1
SEPTIN2 SEPTIN6 SEPTIN9 SERPINE2 SERTAD2 SESN2 SETD7 SEZ6L2 SF1 SF3A2 SF3B1 SF3B2 SFMBT2 SFN SFPQ SFXN1 SGPP1 SGPP2 SGTA SH2B1 SH2B3 SH2D3C SH3BGRL SH3GL1 SH3KBP1
SH3RF1 SHANK3 SHC1 SHISA5 SHOC2 SHOX2 SIAH2 SIDT2 SIGMAR1 SIK2 SIN3A SIN3B SIPA1L2 SIPA1L3 SIRPA SIX1 SIX5 SKA1 SKI SKIDA1 SKP2 SLC12A4 SLC15A1 SLC16A7 SLC1A5
SLC22A31 SLC22A5 SLC23A2 SLC25A11 SLC25A46 SLC25A5 SLC29A2 SLC2A3 SLC30A1 SLC33A2 SLC35A2 SLC35E1 SLC35F6 SLC35G2 SLC37A1 SLC39A10 SLC39A14 SLC3A2 SLC43A1 SLC45A4 SLC48A1 SLC4A11 SLC4A1AP SLC4A2 SLC5A1
SLC68A1 SLC6A4 SLC6A9 SLC71A1 SLC71A2 SLC7A5 SLC7A6 SLCO4A1 SLF2 SMAD2 SMARCC1 SMARCD1 SMC1A SMCHD1 SMG5 SMIM15 SMURF2 SMYD5 SNAP23 SNF8 SNPH SNRK SNRNP27 SNRPA SNRPD2
SNRPD3 SNX12 SOCS5 SOCS7 SORBS1 SOX12 SPATA13 SPATA2 SPATS2 SPINT1 SPPL3 SPR SPRY4 SQSTM1 SRC SRCIN1 SREBF2 SRP68 SRRM2 SRRT SRSF2 SRSF3 SRSF6 SSH1 SSH2
SSPOP SSR1 SSR3 SSRP1 ST14 STIP1 STK11 STK38 STT3A SUDS3 SUGT1 SUMO1 SUPT16H SURF6 SUSD6 SYMPK SYNE3 SYNPO SYVN1 SZRD1 SZT2 TACC3 TADA2B TAF1C TAF3
TAGLN2 TALDO1 TANK TAOK2 TAP1 TAPBP TARDBP TBC1D20 TBC1D24 TBC1D25 TBC1D5 TBCA TBKBP1 TBL1XR1 TBL3 TBX1 TCF12 TCF20 TCF3 TCF4 TCIRG1 TEAD1 TEF TEKT4 TES
TESK1 TET1 TET3 TFAP4 TFDP2 TGFA TGFBR3 THAP4 THOC6 TIAM2 TICAM1 TIGAR TIMM17A TIMM44 TIMM50 TIMP2 TIPRL TJP3 TKT TLE1 TLE5 TLN1 TM9SF3 TM9SF4 TMA7
TMBIM6 TMED10 TMED5 TMED7 TMED8 TMEM127 TMEM147 TMEM184A TMEM184C TMEM186 TMEM214 TMEM259 TMEM267 TMEM94 TMF1 TMPRSS3 TMX3 TNIP1 TNK2 TNPO1 TNRC18 TNRC6A TNXB TOMM34 TOP1
TOP1MT TOR1AIP2 TOX TOX2 TP63 TP73 TPD52L1 TPM4 TPPP TPRA1 TRA2A TRA2B TRAF4 TRAF7 TRAPPC4 TRIB1 TRIB3 TRIM11 TRIM28 TRIM59 TRIP11 TRMT112 TRMT61A TRNT1 TRUB2
TSC22D1 TSN TSPAN33 TTC16 TTLL5 TTYH3 TUBA1C TUBB TUBB4B TULP4 TYK2 UAP1L1 UBA1 UBAP2L UBE2I UBE2J1 UBE2O UBE2T UBN2 UBP1 UBR3 UCHL3 UFD1 UHRF1 UIMC1
ULK3 UNC5B UNC5CL UNKL UPF1 URB1 URI1 USF3 USP1 USP11 USP2 USP31 USP34 USP42 USP46 USP5 USP54 USP6 UTP4 VASP VBP1 VEGFB VKORC1 VPS11 VPS18
VPS26C VPS37A VPS54 VSIG10 VTI1A WARS1 WASF2 WASL WBP1 WBP11 WDFY1 WDR12 WDR24 WDR26 WDR3 WDR62 WDR83OS WIPF2 WNK2 WRAP53 WTAP WWC1 XAB2 XPC XPR1
XRCC1 YARS1 YARS2 YLPM1 YOD1 YPEL2 YTHDC2 YTHDF1 YTHDF2 YWHAE ZBTB1 ZBTB17 ZBTB22 ZBTB34 ZBTB38 ZBTB39 ZBTB4 ZBTB40 ZBTB47 ZBTB6 ZBTB7A ZBTB7B ZC3H15 ZC3H7B ZC3HAV1
ZCCHC14 ZCCHC2 ZCCHC3 ZDHHC21 ZDHHC5 ZDHHC8 ZFP1 ZFP36L1 ZFR ZFTA ZFX ZFY ZHX3 ZIC2 ZIK1 ZKSCAN2 ZMAT3 ZNF106 ZNF121 ZNF138 ZNF184 ZNF2 ZNF217 ZNF236 ZNF276
ZNF318 ZNF335 ZNF35 ZNF384 ZNF397 ZNF398 ZNF473 ZNF503 ZNF506 ZNF516 ZNF525 ZNF554 ZNF574 ZNF579 ZNF584 ZNF587 ZNF592 ZNF598 ZNF609 ZNF618 ZNF622 ZNF623 ZNF638 ZNF639 ZNF644
ZNF646 ZNF655 ZNF675 ZNF711 ZNF714 ZNF761 ZNF800 ZNF805 ZNF813 ZNF816 ZNF827 ZNF865 ZNFX1 ZNRF3 ZSWIM4 ZSWIM8 ZW10 ZXDB

Targets supported by PAR-CLIP, qCLASH (11):
H3C14, MT-ND4, MT-CO3, IRS2, MT-CO1, SARS1, PHLDA2, MT-ATP6, SUCO, IGF2BP2, MYC

Targets supported by qCLASH (10):
CDC123, ENSG00000268173, ENSG00000283321, EREG, HOXA10-HOXA9, KCMF1, LGALS4, MT-ND2, TGM2, XPNPEP1
